# Rosiglitazone

Organism: Homo sapiens
Source: Harmonizome dataset DrugBank Drug Targets
Set type: drug
Association: protein-drug associations by manual literature curation
Measurement: association by literature curation

Genes (11):
CYP1A2, ACSL4, PPARG, CYP2D6, CYP2A6, ALB, SLCO1B1, CYP2C9, CYP2C19, CYP2C8, PTGS1

Link: http://www.drugbank.ca/drugs/DB00412
